# SIM2 (SIM bHLH transcription factor 2)

Organism: Homo sapiens
Source: ChEA3 tissue library, ovary
Content: genes co-expressed with the factor in samples of this tissue

Co-expressed genes (300):
CNOT4P1, PPIAP27, HOXA13, STMN2, HNRNPA1P30, MME, ZBTB24, CACNG6, DKK1, AURKC, KIF4A, PSG1, RP13-26D14.2, TMEFF2, ARL4A, SCHIP1, CLRN1, RP11-15J10.8, PMP22, RP11-973N13.2, LOX, RP11-174F8.1, SAPCD2P1, HNRNPA1P33, WFIKKN2,
NUS1P3, TUBB8B, CICP17, FYB1, TTC9B, MEIS3, IGLVIVOR22-2, RP11-307E17.11, ZNF629, TUBAP1, ARID3C, RNF4, ERCC6L, HNRNPA1P60, CHCHD3P3, RP11-432M8.3, CIBAR1P1, MAP4K5, CHST8, ARSLP1, CHCHD2P2, NRG1, SUSD5, SCRT2, SEC61A2,
IGKV3D-31, MATN3, HTR1D, GIMAP6, RBP2, NDC80, CACNG3, MKRN2OS, LRRC17, PLK4, GALNT10, BUB1B, B3GLCT, FBXO5, ZNF602P, RP11-321E2.9, CROCCP4, RP11-383J24.2, BOLA3P3, RP11-476I15.6, DLC1, PRKCG, E2F7, CFAP58, PLAC8,
CPNE2, RP11-274J2.1, MYBL1, RP11-646I6.3, ELFN2, SOX9, AIFM3, RP11-321E2.8, CRIPTOP5, KIF20A, PBK, NTN4, NECTIN1, RP11-330M2.4, ANLN, CLSPN, SPIRE1, NAXE, RP11-1348G14.7, TM4SF18, GOLGA6L11P, CAV1, RACGAP1, LRP11, HJURP,
ELOVL6, BLMH, TSHB, CDCA2, AC009133.23, COPS3, ACTRT3, LYARP1, MSANTD3, HBM, TSPAN2, CDH10, INSM2, TCP1, SPAG5, MEIOC, MON1A, SEMA3C, RPSAP33, METTL15, UBP1, E2F8, FRMD6, RPL29P24, RP11-8L18.3,
SKA3, RP11-673C5.1, KIF18A, RBL1, CDC25C, SUV39H2, YARS2, NUSAP1, HOXC13, TPGS1, PGBD5, CENPN, ZNF367, TPX2, GP5, IDNK, DNAJC25-GNG10, MARCKS, RAB1A, RP11-467J12.3, PRKXP1, SNAPC1, SLC20A1, AC005014.5, CCNA2,
HSP90B1, SMC2, ATP1B3, KIF23, SPDL1, RP11-115L11.1, C1orf50, GPR4, C8orf88, NCAPG, ECEL1P2, FAM181B, KNL1, XRCC4, ZFP69, RP11-432M8.4, CENPI, PSMC3IP, CCNB1, PARPBP, RP11-278C7.1, AC109631.1, TTK, CDH4, BCAR3,
RPS15AP36, RFWD3, CTC-273B12.7, CILK1, IGKV1OR-2, PINK1, PRPS1P2, LINGO1, CIT, RP11-64B16.2, CEP55, TOP2A, NEIL3, DNAJC25, ADAMTS16, FGF1, CBX1, PKIA, C5orf34, SMURF2P1, TBC1D2, RP11-321E2.2, MAPKAP1, SAMD5, STIL,
KCTD9, CENPA, AC108463.2, RPSAP71, AXL, NXPH2, DNAAF3, AURKA, EFTUD2, KIF2C, AC103563.3, DLGAP5, REXO2, PHF21B, IGFBP3, RP11-79D8.2, TCHP, MELK, CYP4F24P, DPY19L2P4, PRDM8, HACD1, PHF19, RP11-564D11.3, BAG2,
CCT2, PDPK2P, HMMR, C7orf25, HEXB, AFAP1L1, CTC-459F4.6, PLPP1, NUF2, EFL1P1, POLM, BDNF, GPSM2, BMAL2, NR2C1, ZNF404, SAAL1, PRDX3P2, SACS, GGH, GPATCH11, ALCAM, WDR38, LUZP1, MB21D2,
ARHGAP11A, GMNN, SMIM10, SHCBP1, RP11-104G3.7, SP2, DTL, RPAP3, DHFR, PLEK2, CTC-559E9.9, FOXF2, MTRF1L, CENPK, CDC6, PDSS1, EXOSC3, KNCN, SMS, ALX1, EIF5A2, BATF3, CDKN3, CSE1L, DDX46,
GSTT2, NKX3-2, FGF2, ZNF530, CYLC2, RP11-347H15.6, TFAP2D, TUBB8P2, CFL2, CCNH, ESCO2, PALS1, ELL2, RRAS2, CAP2, BRCA1, AP3S1, TUBA1B, AC008592.3, EXO1, GJC1, ZNF225, RP11-432M8.9, SETD9, SASS6
